growth plate cartilage axis specification
Canis lupus familiaris, Gene Ontology annotations

The establishment, maintenance and elaboration of the columnar cartilage along the axis of a long bone that contributes to bone growth.

Identifier: GO:0003421
Parent terms: is a axis specification; part of growth plate cartilage morphogenesis
Aspect: biological process
Evidence codes: IEA electronic annotation

Genes annotated directly (1):
- STC1 (stanniocalcin 1): involved in, IEA
